microRNA set: protein-cysteine S-stearoyltransferase activity (GO:0140439)
Species: Homo sapiens
Database: miEAA, GO Annotations indirect mature

microRNAs (36):
hsa-miR-1184, hsa-miR-1205, hsa-miR-125a-3p, hsa-miR-1294, hsa-miR-143-5p, hsa-miR-148a-3p, hsa-miR-148b-3p, hsa-miR-152-3p, hsa-miR-155-3p, hsa-miR-17-3p, hsa-miR-186-5p, hsa-miR-198, hsa-miR-19b-1-5p, hsa-miR-221-5p, hsa-miR-31-5p, hsa-miR-3128, hsa-miR-3158-5p, hsa-miR-3665, hsa-miR-3944-5p, hsa-miR-4471, hsa-miR-4668-3p, hsa-miR-4686, hsa-miR-4710, hsa-miR-520a-5p, hsa-miR-525-5p,
hsa-miR-574-5p, hsa-miR-625-5p, hsa-miR-648, hsa-miR-6499-3p, hsa-miR-657, hsa-miR-6795-5p, hsa-miR-6809-5p, hsa-miR-6887-5p, hsa-miR-759, hsa-miR-8059, hsa-miR-8073
